Short hallux
Homo sapiens, Enrichr library DisGeNET

Set type: genes associated with a disease
Resource: https://www.disgenet.org

Genes (18):
- NELFA (negative elongation factor complex member A)
- BHLHA9 (basic helix-loop-helix family member a9)
- LETM1 (leucine zipper and EF-hand containing transmembrane protein 1)
- FLNA (filamin A)
- KCNJ8 (potassium inwardly rectifying channel subfamily J member 8)
- IHH (Indian hedgehog signaling molecule)
- BMP2 (bone morphogenetic protein 2)
- HOXA13 (homeobox A13)
- NSD2 (nuclear receptor binding SET domain protein 2)
- FGFR1 (fibroblast growth factor receptor 1)
- MGP (matrix Gla protein)
- FGFR2 (fibroblast growth factor receptor 2)
- ACVR1 (activin A receptor type 1)
- SALL4 (spalt like transcription factor 4)
- NOG (noggin)
- BMPR1B (bone morphogenetic protein receptor type 1B)
- GDF5 (growth differentiation factor 5)
- ABCC9 (ATP binding cassette subfamily C member 9)
